Organism: Homo sapiens
Source: TFLink, small- and large-scale evidence

Targets (2):
- CPN2 (carboxypeptidase N subunit 2)
- STAT6 (signal transducer and activator of transcription 6)

Transcription factor: ZNF658 (zinc finger protein 658)
